# ABHD14A

Organism: Homo sapiens
Source: Enrichr library BioPlex 2017
Set type: proteins that physically interact with the named protein or belong to its complex
Resource: http://bioplex.hms.harvard.edu/

Genes (17):
- GGT7 (gamma-glutamyltransferase 7)
- IL13RA2 (interleukin 13 receptor subunit alpha 2)
- TCTN2 (tectonic family member 2)
- SLC39A5 (solute carrier family 39 member 5)
- HTR3A (5-hydroxytryptamine receptor 3A)
- KERA (keratocan)
- LIPG (lipase G, endothelial type)
- SCARA3 (scavenger receptor class A member 3)
- CD1E (CD1e molecule)
- A4GNT (alpha-1,4-N-acetylglucosaminyltransferase)
- ADGRG5 (adhesion G protein-coupled receptor G5)
- GABRG2 (gamma-aminobutyric acid type A receptor subunit gamma2)
- A4GALT (alpha 1,4-galactosyltransferase (P1PK blood group))
- SLC39A12 (solute carrier family 39 member 12)
- CEACAM21 (CEA cell adhesion molecule 21)
- PTCH1 (patched 1)
- HDAC10 (histone deacetylase 10)
